Organism: Homo sapiens
Source: DISEASES (Jensen lab), knowledge channel; confidence from 1 to 5

Genes annotated directly (1):
- FLCN (folliculin): confidence 5, MedlinePlus

Term: ICD10:J93
